microRNA set: Nfatc1
Species: Mus musculus
Database: miEAA, TransmiR Transcription factors precursor

microRNAs (4):
mmu-mir-6236, mmu-mir-374b, mmu-mir-7007, mmu-mir-9-1
